male reproductive system
Drosophila melanogaster, Alliance of Genome Resources curated wild-type expression

Any reproductive system (FBbt:00004857) that overlaps some male organism (FBbt:00007004).

Identifier: FBbt:00004927
Parent terms: is a reproductive system; is a male-specific anatomical entity
Child terms with annotated genes: testis (1666); testicular duct (3); male accessory gland (69); ejaculatory duct (50); vas deferens (37); semen-secreting cell of the male reproductive system (22)
Further genes annotated only to more specific terms: 1708

Genes expressed here (12):
- Ac76E (Adenylyl cyclase 76E): (adult stage, RNA in situ) PMID:19651894
- Acp26Aa (Accessory gland protein 26Aa): (day 7 of adulthood, western) PMID:11291102
- Adh (Alcohol dehydrogenase): (adult stage, protein expression) PMID:1756967
- CG32833 (uncharacterized protein): (adult stage, RT-PCR) PMID:24682282
- Desat1 (Desaturase 1): (adult stage, RT-PCR) PMID:19829381
- lncRNA:Hsromega (Heat shock RNA omega): (adult stage, RNA in situ) PMID:8641048
- lncRNA:roX1 (long non-coding RNA on the X 1): (spermatogenesis, RNA in situ) PMID:9038336; (adult stage, RNA in situ) PMID:9038336
- Oamb (Octopamine receptor in mushroom bodies): (adult stage, RT-PCR) PMID:25743690
- Oct-TyrR (Octopamine-Tyramine receptor): (adult stage, RT-PCR) PMID:25743690
- Octbeta2R (Octopamine beta2 receptor): (adult stage, RT-PCR) PMID:25743690
- TyrRII (Tyramine receptor II): (adult stage, RT-PCR) PMID:25743690
- usp (ultraspiracle): (adult stage, RT-PCR) PMID:21507325
